cardiac muscle hypertrophy
Gallus gallus, Gene Ontology annotations

The enlargement or overgrowth of all or part of the heart muscle due to an increase in size of cardiac muscle cells without cell division.

Identifier: GO:0003300
Parent terms: is a striated muscle hypertrophy
Child terms with annotated genes: cardiac muscle hypertrophy in response to stress (1)
Aspect: biological process
Evidence codes: IEA electronic annotation

Genes annotated directly (3):
- A0A8V0ZUU8: involved in, IEA
- CSRP3 (cysteine and glycine rich protein 3): involved in, IEA
- TCAP (titin-cap): involved in, IEA
